Gene list: abnormal cervical atlas morphology
Species: Mus musculus (genes given as human orthologs)
Database: Harmonizome dataset MPO Gene-Phenotype Associations
Description: any structural anomaly of the first (topmost, C1) cervical vertebra which supports the globe of the head (Mammalian Phenotype Ontology, MP_0004607)
Link: http://www.informatics.jax.org/searches/Phat.cgi?id=MP:0004607
Set type: phenotype
Association: gene-phenotype associations from phenotyping studies of knockout mice
Measurement: association by various assays depending on phenotype

Genes (41):
- CBX2 (chromobox 2)
- CCN2 (cellular communication network factor 2)
- CDX1 (caudal type homeobox 1)
- CHRD (chordin)
- FGFR1 (fibroblast growth factor receptor 1)
- FGFRL1 (fibroblast growth factor receptor like 1)
- FOXC1 (forkhead box C1)
- FSTL1 (follistatin like 1)
- HOXB2 (homeobox B2)
- HOXB3 (homeobox B3)
- HOXD1 (homeobox D1)
- HOXD3 (homeobox D3)
- HOXD4 (homeobox D4)
- HYAL2 (hyaluronidase 2)
- KAT6A (lysine acetyltransferase 6A)
- KMT2A (lysine methyltransferase 2A)
- MBTD1 (mbt domain containing 1)
- MLLT3 (MLLT3 super elongation complex subunit)
- NKX3-2 (NK3 homeobox 2)
- NPR2 (natriuretic peptide receptor 2)
- PAX1 (paired box 1)
- PDS5A (PDS5 cohesin associated factor A)
- PHC2 (polyhomeotic homolog 2)
- PKDCC (protein kinase domain containing, cytoplasmic)
- PSIP1 (PC4 and SRSF1 interacting protein 1)
- RAI1 (retinoic acid induced 1)
- RARA (retinoic acid receptor alpha)
- RARB (retinoic acid receptor beta)
- RARG (retinoic acid receptor gamma)
- RING1 (ring finger protein 1)
- RPL38 (ribosomal protein L38)
- SHH (sonic hedgehog signaling molecule)
- SKI (SKI proto-oncogene)
- SP3 (Sp3 transcription factor)
- TASP1 (taspase 1)
- TBX1 (T-box transcription factor 1)
- TBX15 (T-box transcription factor 15)
- TBX6 (T-box transcription factor 6)
- TBXT (T-box transcription factor T)
- TSHZ1 (teashirt zinc finger homeobox 1)
- WNT9A (Wnt family member 9A)
